# Mybl1 (Myb proto-oncogene like 1)

Organism: Mus musculus
Source: RegNetwork

Targets (1):
- Ccna1 (cyclin A1)
